Organism: Homo sapiens
Source: Harmonizome dataset CTD Gene-Disease Associations
Set type: disease
Association: gene-disease associations by manual literature curation
Measurement: association by literature curation

Genes (19):
- ABCB1 (ATP binding cassette subfamily B member 1)
- PRC1 (protein regulator of cytokinesis 1)
- IL1B (interleukin 1 beta)
- TFAP2A (transcription factor AP-2 alpha)
- CASP3 (caspase 3)
- ABCC2 (ATP binding cassette subfamily C member 2)
- SRGN (serglycin)
- SOD2 (superoxide dismutase 2)
- GSTM1 (glutathione S-transferase mu 1)
- TYMS (thymidylate synthetase)
- CDKN1A (cyclin dependent kinase inhibitor 1A)
- ATF5 (activating transcription factor 5)
- NGF (nerve growth factor)
- GSTP1 (glutathione S-transferase pi 1)
- NR1I2 (nuclear receptor subfamily 1 group I member 2)
- SERPINB2 (serpin family B member 2)
- UNG (uracil DNA glycosylase)
- MOK (MOK protein kinase)
- S100A4 (S100 calcium binding protein A4)

Gene list: Ileus
Link: http://ctdbase.org/detail.go?type=disease&acc=MESH:D045823
